Organism: Homo sapiens
Source: Harmonizome dataset GeneRIF Biological Term Annotations
Set type: biological term
Association: gene-biological term associations from literature-supported statements describing functions of genes
Measurement: association by literature curation

Genes (86):
- APOC2 (apolipoprotein C2)
- ARHGEF1 (Rho guanine nucleotide exchange factor 1)
- ARL3 (ARF like GTPase 3)
- AVPR2 (arginine vasopressin receptor 2)
- C5AR2 (complement C5a receptor 2)
- CACNA1H (calcium voltage-gated channel subunit alpha1 H)
- CALR (calreticulin)
- CBX5 (chromobox 5)
- CCNB1 (cyclin B1)
- CFLAR (CASP8 and FADD like apoptosis regulator)
- CHRNA3 (cholinergic receptor nicotinic alpha 3 subunit)
- CLK1 (CDC like kinase 1)
- CSF1 (colony stimulating factor 1)
- CTSK (cathepsin K)
- CYB5R3 (cytochrome b5 reductase 3)
- DBNL (drebrin like)
- EGF (epidermal growth factor)
- EGFR (epidermal growth factor receptor)
- FBXO4 (F-box protein 4)
- FN1 (fibronectin 1)
- FXYD1 (FXYD domain containing ion transport regulator 1)
- FXYD3 (FXYD domain containing ion transport regulator 3)
- GCK (glucokinase)
- GJA1 (gap junction protein alpha 1)
- GJB2 (gap junction protein beta 2)
- GLI3 (GLI family zinc finger 3)
- HERPUD1 (homocysteine inducible ER protein with ubiquitin like domain 1)
- HIF1A (hypoxia inducible factor 1 subunit alpha)
- HINFP (histone H4 transcription factor)
- HRAS (HRas proto-oncogene, GTPase)
- HSF1 (heat shock transcription factor 1)
- HSP90AA1 (heat shock protein 90 alpha family class A member 1)
- HUS1 (HUS1 checkpoint clamp component)
- IL18 (interleukin 18)
- INS (insulin)
- IQCB1 (IQ motif containing B1)
- LTB4R (leukotriene B4 receptor)
- MAPK14 (mitogen-activated protein kinase 14)
- MBD4 (methyl-CpG binding domain 4, DNA glycosylase)
- MICAL1 (microtubule associated monooxygenase, calponin and LIM domain containing 1)
- MID1 (midline 1)
- MMP8 (matrix metallopeptidase 8)
- MYCN (MYCN proto-oncogene, bHLH transcription factor)
- MYOC (myocilin)
- NF2 (NF2, moesin-ezrin-radixin like (MERLIN) tumor suppressor)
- NFATC1 (nuclear factor of activated T cells 1)
- NGFR (nerve growth factor receptor)
- NPHP1 (nephrocystin 1)
- NTRK1 (neurotrophic receptor tyrosine kinase 1)
- PARK7 (Parkinsonism associated deglycase)
- PKP2 (plakophilin 2)
- PLA2G2A (phospholipase A2 group IIA)
- PTPN1 (protein tyrosine phosphatase non-receptor type 1)
- RAD1 (RAD1 checkpoint DNA exonuclease)
- RAD9A (RAD9 checkpoint clamp component A)
- RAPGEF3 (Rap guanine nucleotide exchange factor 3)
- RET (ret proto-oncogene)
- RHBG (Rh family B glycoprotein)
- RP1 (RP1 axonemal microtubule associated)
- RP2 (RP2 activator of ARL3 GTPase)
- RPGR (retinitis pigmentosa GTPase regulator)
- RUNX2 (RUNX family transcription factor 2)
- S100A4 (S100 calcium binding protein A4)
- SCML2 (Scm polycomb group protein like 2)
- SELL (selectin L)
- SIRT1 (sirtuin 1)
- SIRT7 (sirtuin 7)
- SLC4A1 (solute carrier family 4 member 1 (Diego blood group))
- SORT1 (sortilin 1)
- SOS1 (SOS Ras/Rac guanine nucleotide exchange factor 1)
- SPATC1 (spermatogenesis and centriole associated 1)
- STIM1 (stromal interaction molecule 1)
- STIM2 (stromal interaction molecule 2)
- STK36 (serine/threonine kinase 36)
- TALDO1 (transaldolase 1)
- TANK (TRAF family member associated NFKB activator)
- TFPI (tissue factor pathway inhibitor)
- TNNC1 (troponin C1, slow skeletal and cardiac type)
- TNNI3 (troponin I3, cardiac type)
- TNNT2 (troponin T2, cardiac type)
- TOP1 (DNA topoisomerase I)
- TOPORS (TOP1 binding arginine/serine rich protein, E3 ubiquitin ligase)
- TPR (translocated promoter region, nuclear basket protein)
- TRA (T cell receptor alpha locus)
- USH2A (usherin)
- UTS2R (urotensin 2 receptor)

Set: connecting
